microRNA set: GO0004689 phosphorylase kinase activity
Species: Homo sapiens
Database: miEAA, miRWalk GO mature

microRNAs (15):
hsa-let-7b-5p, hsa-let-7e-5p, hsa-miR-103a-3p, hsa-miR-122-5p, hsa-miR-138-5p, hsa-miR-149-5p, hsa-miR-15a-5p, hsa-miR-16-5p, hsa-miR-25-3p, hsa-miR-26b-5p, hsa-miR-421, hsa-miR-484, hsa-miR-615-3p, hsa-miR-769-3p, hsa-miR-98-5p
